# ZNF142 (zinc finger protein 142)

Organism: Homo sapiens
Source: DoRothEA, low-confidence levels D and E
Confidence scale: A (highest, curated) to E (lowest, predicted from motifs or co-expression)

Confidence E, positive mode of regulation (533):
ZBTB40, C19orf44, FKBP15, DPP9, LAS1L, LRRC47, GOLGA2, PRR12, ZNF70, DNAJC11, NEURL4, GBA2, AGO1, SON, NUP214, IP6K1, IGHMBP2, SNAP47, TCF3, PI4KA, FRS3, ZMIZ2, GPC1, CDAN1, DHX16,
PYGO2, COQ8B, PPP5C, RNF121, PIAS3, TCOF1, FBXL18, ZC3H4, LIG3, DHX37, ZNF740, SLC7A6OS, CEP250, RNF34, HCFC1, ZNF337, RTL6, GTF3C1, DCTN5, FAM193A, ZNF623, ZNF517, UBR4, RTEL1, INPPL1,
ATXN7L3, BLTP2, VMAC, UBN1, CHD8, HTT, VPS39, ZNF384, EP300, KMT2A, ZC3H18, FTSJ3, POLR1A, MYO19, ARIH2, ZNF865, TJAP1, KLHL36, PRPF6, ZNF687, PNKP, PKD1, FBH1, NCDN, TRRAP,
NUDCD3, ZZEF1, SIPA1L3, CC2D1B, AAR2, GLYR1, MBTPS1, COG8, SYMPK, SPDYE3, FOXK1, RTEL1-TNFRSF6B, TARS2, DNPEP, ZNF324, NBPF9, ZNF592, AMER1, SUPT16H, URGCP, EXOC3, WDR24, PATZ1, PAXIP1, C2CD3,
ARID1A, ANKRD52, PRR14L, AP3D1, UBE3B, ASB6, NOP9, NFRKB, CACTIN, ZSWIM8, IGSF9B, DCAF7, TUBGCP3, BTBD9, KMT2D, POLR3H, ZNF407, RNF31, DIDO1, HIF1AN, XPO6, ZNF696, RANBP3, TSSK4, CEP295,
ARMH3, CLEC16A, SPOUT1, ZNF646, ZNF346, GTF3C2, ARHGEF11, MTG2, DGCR8, HEATR6, TMUB2, DHX33, DENND4B, VAC14, PPP2R5D, WWP2, TSC2, PPP6R2, ZSCAN29, SETD1A, PLEC, RNF213, ZNF362, ZNF746, DCTN1,
WRAP73, HARS2, SMPD4, PDCD11, RNF220, RUSF1, RBM19, SUPT5H, MROH1, CDC42BPB, UBA1, PRRC2A, CLBA1, SFSWAP, FCSK, DHX38, TOP3A, PCSK7, EXTL3, NISCH, RANBP10, SLC39A13, NOC2L, ZNF707, TTC31,
STAT2, DRG2, HERC1, DLG5, ZC3H7B, SH2B1, AKAP8, SMCR8, TECPR2, MAU2, HECTD3, SEC16A, PIGO, RMND5B, SCAP, GTPBP3, CREBBP, AARS2, MED15, SMYD5, PCNX3, OTUD5, TAF6, MGRN1, KDM4A,
ZNF786, MAPKBP1, PHAF1, CMTR1, PRPF40B, ATP9B, MMS19, HEATR1, EP400, PROSER3, POM121, MED22, GPATCH8, UBE2O, ALG12, FOXJ2, MADD, SETDB1, EIF4ENIF1, ZNF74, CEP89, NDOR1, DROSHA, POMGNT1, ASB16,
SOCS7, SLC12A4, JRK, PLOD3, SHPRH, ARSG, RXRB, DSTYK, TEP1, USP20, ZDHHC8, AGBL5, ZER1, DEF8, NFX1, ACAD10, TOM1L2, ZXDC, USP19, PBX2, BSN, NRF1, NELFB, FUS, IDH3B,
VIPAS39, NME6, SUGP1, TRAPPC12, ESS2, DPF2, CCDC142, NOL9, RUBCN, MBD6, INTS1, GPN2, EXOC7, ASB1, SNRNP200, DGCR2, PHRF1, HECTD4, USP22, PYCR2, ERCC2, METTL16, FAN1, PRPF8, POLR3A,
TFIP11, DYNC1H1, TANGO2, TNRC18, TUBGCP2, CUL7, CCDC93, ZBTB45, MUS81, MAP4K2, NDST2, RIC8A, MGA, CABIN1, ARHGEF18, CAD, MAML1, PCNT, ZNF778, C2orf68, PTPN23, NEU3, NFATC2IP, BRD3, CCDC97,
ADD1, BRD1, ATG9A, RNF123, KATNIP, EIF2B5, SPTAN1, BRPF3, FBRS, PPP6R1, EHMT1, FAAP100, WDTC1, CRTC1, UBAP2, ZNF764, XPO4, ZFP41, MARK2, IPO13, FBXW8, MAVS, BRPF1, SF1, STRIP1,
QRICH1, ZNF530, MORC2, VPS33A, SETD1B, SCAF1, SBF1, TIRAP, LZTR1, PDPK1, ZNF500, TTLL11, PTPN18, DHX35, TYK2, ZBTB49, NCOA6, PIGS, KMT2B, DNAAF5, MVB12B, LETM1, KLC2, POM121C, ICE1,
SPG7, HNRNPUL2, CTC1, VPS33B, BAZ2A, CLK2, ANKFY1, ZNF629, WIZ, VPS11, NSUN2, MTHFSD, PACS2, RFX5, TBC1D9B, SUPT6H, CAMSAP1, SUPT20H, NMT1, DMWD, ZNF71, SPEN, TTI1, RNF40, SMG6,
TAF6L, TAB1, IKZF4, LRRC14, GON4L, MEAK7, MDC1, MTCL2, TPCN2, TRIM65, ZNF3, SLX4, WDR90, ZNF48, KRABD3, NUP62, MCM3AP, RGP1, BCL9, PRDM2, ZSWIM9, COG1, EIF2B1, INTS15, RAVER1,
ATG16L1, SLC41A3, BIRC6, MAP3K3, ZNF213, DHX8, BAG6, LARP1, ANKMY1, MBD1, IPO9, RPRD2, PRDM11, SLC38A7, SRCAP, PIEZO1, ATP13A2, ANKRD11, MLLT10, ERCC3, BORCS8, E4F1, ZFYVE26, URB1, HERC2,
KDM3B, HUWE1, KCTD7, ZC3H10, BAZ1B, MEGF8, TGFBRAP1, PORCN, ABCC10, CDK13, ZNF282, EPRS1, CCAR2, SETD6, CPSF7, PRRC2B, BAHD1, TBC1D13, EDC4, VPS52, CHERP, SZT2, SARM1, NSD1, DHX30,
POFUT1, TAF4, TRIM39, GCN1, RAB11FIP3, CAMTA2, L3MBTL2, FXR2, SART3, ZNF382, TECPR1, RPTOR, POLG, GIGYF1, KLHL38, CIC, COMMD5, DEPDC5, PHF12, ZNF512B, CHD4, IQCE, ZNF526, RRP8, ZSCAN25,
FHIP1B, SMARCD1, MED24, ZNF641, NUMA1, CHFR, TXNRD2, CAPN10, TMEM94, BRD9, TXLNA, SLC12A9, ZNF335, TRIM62, CDK5RAP2, ELAC2, UPF1, ARFGAP2, MTOR, EIF2B4, ARAF, POLE, TAOK2, POMT2, ZNF324B,
ZNF710, PFAS, CUL9, SAP130, CEP104, SEC24C, WDR81, PIGG, PHF2, RALGAPB, SMARCC2, E2F4, GBF1, EWSR1, TRMT44, PGS1, LIMD1, GORASP1, RPAP1, MICAL3, ABCF3, INO80, SNAPC4, MCRS1, YLPM1,
LLGL1, NSUN5, TNPO2, ZNF319, GIT2, ZNF174, PIP5K1C, NR2C2
